Organism: Mus musculus
Source: Gene Ontology annotations
Aspect: molecular function
Evidence codes: IBA biological aspect of ancestor; IDA direct assay; IEA electronic annotation; ISO sequence orthology

Genes annotated directly (3):
- Gcnt1 (glucosaminyl (N-acetyl) transferase 1, core 2): enables, IDA PMID:12954635; IDA PMID:22056345; IEA; IBA; 1 more
- Gcnt3 (glucosaminyl (N-acetyl) transferase 3, mucin type): enables, IEA
- Gcnt4: enables, IEA

GO term: beta-1,3-galactosyl-O-glycosyl-glycoprotein beta-1,6-N-acetylglucosaminyltransferase activity
Catalysis of the reaction: UDP-N-acetyl-D-glucosamine + beta-D-galactosyl-(1->3)-N-acetyl-D-galactosaminyl-R = UDP + beta-D-galactosyl-(1->3)-[N-acetyl-beta-D-glucosaminyl-(1->6)]-N-acetyl-D-galactosaminyl-R. This reaction is the addition of N-acetyl-alpha-D-glucosamine to the core 1 structure of O-glycans forming core 2.
Identifier: GO:0003829
Parent terms: is a acetylglucosaminyltransferase activity; is a catalytic activity, acting on a glycoprotein
